COPS7A (Homo sapiens): relations recorded in curated interaction databases

COPS7A interacts with ABRAXAS2 (IntAct) [PMID 19214193]; AMBRA1 (BioGRID) [PMID 37689310]; ANAPC4 (BioGRID) [PMID 29549242]; ANKRD39 (BioGRID) [PMID 33961781]; AP5S1 (BioGRID) [PMID 33961781]; APBB3 (IntAct/BioGRID) [PMID 28514442, 33961781]; ARHGEF2 (BioGRID) [PMID 26344197]; ASB6 (BioGRID) [PMID 33961781]; ATP5F1A (BioGRID) [PMID 35831314]; BABAM1 (IntAct) [PMID 19214193]; BTBD1 (IntAct/BioGRID) [PMID 26496610, 28514442, 33961781]; BTBD10 (IntAct/BioGRID) [PMID 26496610]; BTBD2 (IntAct/BioGRID) [PMID 26496610, 33961781]; BTRC (BioGRID) [PMID 27833851]; CCDC82 (IntAct/BioGRID) [PMID 26496610]; CDC23 (IntAct/BioGRID) [PMID 26496610]; CLU (IntAct) [PMID 31413325]; COP1 (BioGRID) [PMID 19295130]; COPS2 (IntAct/DIP/BioGRID/HPRD) [PMID 9535219, 10903862, 11285227, 11337588, 12628923, 19214193 and 13 more]; COPS3 (IntAct/DIP/BioGRID/HPRD) [PMID 9535219, 11285227, 11337588, 16036220, 19214193, 19295130 and 13 more]; COPS4 (BIND/IntAct/DIP/BioGRID/HPRD) [PMID 9535219, 11285227, 11337588, 12615944, 17403899, 19141280 and 12 more]; COPS5 (IntAct/DIP/BioGRID/HPRD) [PMID 9535219, 10903862, 11285227, 11337588, 12628923, 17403899 and 20 more]; COPS6 (IntAct/DIP/BioGRID/HPRD) [PMID 9535219, 10903862, 11285227, 11337588, 17403899, 19141280 and 16 more]; COPS7B (IntAct/DIP/BioGRID) [PMID 20399188, 22863883, 28514442, 33961781, 35831314]; COPS8 (IntAct/DIP/BioGRID/HPRD) [PMID 9535219, 9707402, 10903862, 11285227, 11337588, 17403899 and 13 more].
COPS7A interacts with COPS9 (BioGRID) [PMID 33961781]; CORO1B (IntAct/BioGRID) [PMID 26496610]; CPEB2 (BioGRID) [PMID 22157746]; CRBN (IntAct/DIP/BioGRID) [PMID 24292625, 27029275]; CSN1S1 (BioGRID) [PMID 17403899]; CSN2 (BioGRID) [PMID 17403899]; CSN3 (BioGRID) [PMID 17350042, 17403899]; CSNK2A1 (BioGRID) [PMID 12628923]; CSNK2B (BioGRID) [PMID 12628923]; CT45A1 (BioGRID) [PMID 26496610]; CT45A3 (IntAct) [PMID 26496610]; CT45A5 (BioGRID) [PMID 33961781]; CTTN (BioGRID) [PMID 26344197]; CUL1 (IntAct/BioGRID) [PMID 12628923, 21145461, 27833851, 29103612]; CUL2 (IntAct/BioGRID) [PMID 19295130, 21145461, 26496610]; CUL3 (IntAct/DIP/BioGRID) [PMID 19295130, 21145461, 27029275, 27833851, 28514442, 33961781 and 2 more]; CUL4A (IntAct/DIP/BioGRID/HPRD) [PMID 11337588, 16964240, 17079684, 18606781, 19295130, 21145461 and 4 more]; CUL4B (IntAct/BioGRID) [PMID 19295130, 21145461, 26496610, 31973889, 33961781]; CUL5 (IntAct/BioGRID/HPRD) [PMID 11337588, 21145461, 31253590, 33961781]; DCAF1 (IntAct/BioGRID) [PMID 18606781, 19295130, 26496610, 35831314]; DCAF10 (IntAct/BioGRID) [PMID 26496610]; DCAF11 (IntAct/BioGRID) [PMID 19295130, 26496610, 28514442, 33961781, 37689310]; DCAF16 (BioGRID) [PMID 37689310]; DCAF4 (IntAct/BioGRID) [PMID 26496610, 33961781, 37689310]; DCAF6 (BioGRID) [PMID 37689310].
COPS7A interacts with DCAF8 (BioGRID) [PMID 22863883]; DCUN1D1 (IntAct/BioGRID) [PMID 21145461]; DDA1 (IntAct/BioGRID) [PMID 19295130, 26496610]; DDB1 (IntAct/DIP/BioGRID) [PMID 16949367, 16964240, 19214193, 19295130, 27029275, 35271311 and 1 more]; DDB2 (IntAct/BioGRID) [PMID 12732143, 16260596, 26186194, 26496610, 28514442, 33961781 and 1 more]; DDIT3 (BioGRID) [PMID 23213463]; DENR (IntAct/BioGRID) [PMID 28514442, 33961781]; DET1 (IntAct/BioGRID) [PMID 28514442, 33961781, 37689310]; DISC1 (IntAct) [PMID 31413325]; DOCK7 (BioGRID) [PMID 35831314]; DPF2 (BioGRID) [PMID 28533407]; DTL (IntAct/BioGRID) [PMID 26496610]; DYNLL1 (BioGRID) [PMID 35831314]; EIF2S2 (IntAct/BioGRID) [PMID 26496610]; EIF3E (HPRD) [PMID 12220626]; ELOB (BioGRID) [PMID 31253590]; EPB41L1 (BioGRID) [PMID 22863883]; EPB41L2 (BioGRID) [PMID 35831314]; ERCC8 (BioGRID) [PMID 12732143, 29531219, 34581821, 37689310]; FAM98A (IntAct/BioGRID) [PMID 28514442]; FBXL14 (IntAct/BioGRID) [PMID 28514442, 33961781]; FBXL5 (BioGRID) [PMID 33961781]; FBXO17 (BioGRID) [PMID 33961781]; FBXO42 (BioGRID) [PMID 36129980]; FBXO6 (BioGRID) [PMID 22268729].
COPS7A interacts with FBXO7 (IntAct/BioGRID) [PMID 28514442, 33961781]; FBXW11 (BioGRID) [PMID 25332235]; FBXW4 (BioGRID) [PMID 23658844]; GPS1 (IntAct/DIP/BioGRID/HPRD) [PMID 9535219, 11285227, 11337588, 20399188, 22863883, 22939629 and 7 more]; GRB2 (BioGRID) [PMID 35831314]; GRK5 (BioGRID) [PMID 22952844]; HNF4A (BIND) [PMID 14988562]; HSP90AB1 (BioGRID) [PMID 35831314]; HSPA5 (BioGRID) [PMID 35831314]; HSPA6 (BioGRID) [PMID 35831314]; HUWE1 (IntAct) [PMID 19214193]; IKBKB (BioGRID) [PMID 19656241]; IMMP2L (IntAct/BioGRID) [PMID 31617661]; IRF5 (BioGRID) [PMID 29339435]; ISL2 (BioGRID) [PMID 33961781]; JUN (IntAct) [PMID 25609649]; JUNB (BioGRID) [PMID 33961781]; KCTD20 (IntAct/BioGRID) [PMID 26496610]; KLHL10 (IntAct/BioGRID) [PMID 28514442, 33961781]; KLHL12 (IntAct) [PMID 30190310]; KLHL13 (IntAct/BioGRID) [PMID 26496610]; KRT19P3 (BioGRID) [PMID 31409899]; LRR1 (IntAct/BioGRID) [PMID 19295130, 26496610]; MAPRE1 (BioGRID) [PMID 17350042]; MAPT (IntAct) [PMID 35063084].
COPS7A interacts with MAX (BIND) [PMID 12808131]; MCRS1 (IntAct/BioGRID) [PMID 26496610]; MYH9 (BioGRID) [PMID 35831314]; NCKIPSD (BioGRID) [PMID 35831314]; NEDD8 (IntAct/DIP/BioGRID) [PMID 16503656, 21145461, 27029275]; NFE2L2 (IntAct/BioGRID/HPRD) [PMID 12020345, 32911434]; NHERF2 (BioGRID) [PMID 33961781]; NLRP3 (IntAct/BioGRID) [PMID 26496610]; NUF2 (IntAct/BioGRID) [PMID 26496610]; ONECUT1 (BIND) [PMID 14988562]; PAAF1 (IntAct) [PMID 19214193]; PHIP (BioGRID) [PMID 29089422]; PLAAT2 (BioGRID) [PMID 33961781]; PLCG1 (BioGRID) [PMID 35831314]; PLEKHA4 (BioGRID) [PMID 31091453]; PMF1 (BioGRID/HPRD) [PMID 12020345]; POLR2A (BioGRID) [PMID 35831314]; PPBP (IntAct/BioGRID/HPRD) [PMID 16169070]; PQBP1 (IntAct/BioGRID) [PMID 26496610]; PRKAR2B (IntAct/BioGRID) [PMID 26496610]; PRKD1 (BioGRID) [PMID 12628923]; PRMT5 (BioGRID) [PMID 22863883]; PSMA7 (IntAct) [PMID 19214193]; PSMC1 (IntAct) [PMID 19214193]; PSMC2 (IntAct) [PMID 19214193].
COPS7A interacts with PSMC3 (IntAct) [PMID 19214193]; PSMC4 (IntAct) [PMID 19214193]; PSMC5 (IntAct) [PMID 19214193]; PSMD1 (IntAct) [PMID 19214193]; PSMD10 (IntAct) [PMID 19214193]; PSMD11 (IntAct) [PMID 19214193]; PSMD12 (IntAct/BioGRID) [PMID 19214193, 26344197]; PSMD14 (IntAct) [PMID 19214193]; PSMD2 (IntAct) [PMID 19214193]; PSMD3 (IntAct) [PMID 19214193]; PSMD5 (IntAct) [PMID 19214193]; PSMD6 (IntAct) [PMID 19214193]; PSMD7 (IntAct) [PMID 19214193]; PTGS2 (BioGRID) [PMID 17429597]; RAB40AL (IntAct/BioGRID) [PMID 28514442, 33961781]; RAD17 (IntAct/BioGRID) [PMID 26496610]; RAF1 (BioGRID) [PMID 16364241]; RBX1 (IntAct/DIP/BioGRID) [PMID 19295130, 26496610, 27029275, 35831314]; RECQL4 (BioGRID) [PMID 29229926]; RHOBTB1 (IntAct/BioGRID) [PMID 28514442, 31871319, 33961781]; RHOBTB2 (BioGRID) [PMID 31871319]; RNF20 (IntAct) [PMID 19214193]; SAR1B (BioGRID) [PMID 35271311]; SKP2 (IntAct/BioGRID) [PMID 28514442, 33961781]; SLX4IP (IntAct/BioGRID) [PMID 19596235].
COPS7A interacts with SOS1 (BioGRID) [PMID 30631038]; SOX2 (BioGRID) [PMID 30442713]; SPOP (IntAct/DIP) [PMID 27029275]; SRP9 (BioGRID) [PMID 33961781]; STK11 (IntAct/BioGRID) [PMID 34591612]; SWSAP1 (IntAct) [PMID 31665741]; SYCE3 (BioGRID) [PMID 33961781]; SYT2 (BioGRID) [PMID 33961781]; TAGLN (IntAct) [PMID 32774160]; TNRC18 (IntAct/BioGRID) [PMID 26496610]; TOM1L1 (IntAct/BioGRID/HPRD) [PMID 16169070]; TOR1AIP1 (IntAct/BioGRID) [PMID 26496610]; TOR1AIP2 (BioGRID) [PMID 37689310]; TP53 (BioGRID/HPRD) [PMID 11285227, 35831314]; TRIM67 (BioGRID) [PMID 36215168]; TRPC4AP (BioGRID) [PMID 37689310]; UBE2M (IntAct/BioGRID) [PMID 28514442, 28581483, 33961781]; USP15 (BioGRID) [PMID 27833851]; USP9Y (IntAct) [PMID 19214193]; VCP (BioGRID) [PMID 23383273]; VIRMA (BioGRID) [PMID 29507755]; WDR77 (BioGRID) [PMID 22863883]; WDTC1 (BioGRID) [PMID 37689310]; ZRANB1 (BioGRID) [PMID 35944360].
COPS7A is affected by zinc(2+) (IntAct) [PMID 14681455].
COPS7A is in a complex with COPS2 (IntAct/CORUM) [PMID 9535219, 11285227, 12732143, 14681455]; COPS3 (IntAct/CORUM) [PMID 9535219, 11285227, 12732143, 14681455]; COPS4 (IntAct/CORUM) [PMID 9535219, 11285227, 12732143, 14681455]; COPS5 (IntAct/CORUM) [PMID 9535219, 11285227, 12732143, 14681455]; COPS6 (IntAct/CORUM) [PMID 9535219, 11285227, 12732143, 14681455]; COPS8 (IntAct/CORUM) [PMID 9535219, 11285227, 12732143, 14681455]; CUL4A (CORUM) [PMID 12732143]; DDB1 (CORUM) [PMID 12732143]; DDB2 (CORUM) [PMID 12732143]; ERCC8 (CORUM) [PMID 12732143]; GPS1 (IntAct/CORUM) [PMID 9535219, 11285227, 12732143, 14681455]; POLR2A (CORUM) [PMID 12732143]; RBX1 (CORUM) [PMID 12732143]; TP53 (CORUM) [PMID 11285227].